# HOXC12 (homeobox C12)

Organism: Homo sapiens
Source: DoRothEA, low-confidence levels D and E
Confidence scale: A (highest, curated) to E (lowest, predicted from motifs or co-expression)

Confidence E, positive mode of regulation (420):
ATP13A5, DST, REV3L, FAM182B, SRRM4, PATJ, TRIM44, SLC31A1, COX16, TAF7L, TBC1D12, HOXA10, PTK2B, KCNIP4, DBR1, CRHR1, GNPTAB, STIM1, INTS4, ANGPTL1, PLAC1, TPX2, HOXB3, EDC4, HNRNPD,
PRPF19, PGAM4, INTS7, ZNF529, EDRF1, CDADC1, MGAT4D, SMPD2, LYST, MTRNR2L5, ITGB2, METTL13, KIF1A, DLST, SH3BP1, EBAG9, RPP21, ADNP, TMTC4, N4BP2L2, SIDT1, CDC50A, NAA60, PTP4A1, GPR18,
AURKC, HOXB8, NUSAP1, ARHGEF2, ZNF484, ATP10D, E4F1, UGT2B17, TJP2, CNTN6, TCERG1, OR2T2, ZNF431, DOCK8, TMEM217, KCTD3, EMC8, CDH7, TTPA, OR9I1, JAKMIP1, HIGD2A, ABCA5, TPP1, BTBD7,
PRDM6, SIM2, DYDC2, TSHZ2, TSGA10, EPRS1, ZNF85, ADPRH, AKAP3, SPON1, CD40LG, UACA, RPS4Y1, CSDE1, RGS21, AMOTL2, PROM2, ZNF729, SANBR, SOX13, MEF2A, NCAPD2, NOAZFP, SPRR2D, NEMP2,
PRSS23, GPATCH2, FOXP1, NDRG1, CLNK, SAMD12, TTI2, TAS2R8, UGT2B15, BRIP1, YJU2B, CCL28, SRPRB, HIPK3, TBC1D4, GPR137B, RIMKLA, PYGO1, AKR1D1, CLUL1, CLCA2, FDCSP, HOXC6, XRN1, WWP2,
CACNB4, FBXO9, FAM181A, SNCAIP, LRP1B, NEK4, MYB, KIAA2013, SLC25A45, TXNDC2, NDUFS3, ZNF716, MED12, SHC1, FBXO25, RPL5, PSPH, PIP4P1, TBX15, MARCHF10, TP53I11, CAPS2, UBR1, LRRN3, YLPM1,
TGIF1, COL18A1, MIDEAS, DNAJC19, OR4D5, TSTD3P, HBS1L, OR2B6, TCF19, MPP7, EXOC8, GUCA2B, KIAA1586, CNOT11, CENPM, SNAI3, F11, PROCR, PPP1R11, HOXB5, ARHGAP29, SAE1, ADAR, TDRP, FGD5,
REPIN1, LIPT1, TIMM13, BFSP2, SLC3A2, HOMEZ, SHOC2, POLR2G, LRBA, KRT1, CYSLTR1, OIP5, IPO8, UBR4, UIMC1, IGSF3, DYRK4, KCNE4, PITHD1, SLC12A1, TMOD3, C1orf198, SRPX2, OR5A2, PSEN2,
HUS1B, KCNK10, TEX11, CELA2B, ACKR4, CDC42BPB, TSACC, DNAJB2, PYCR2, MRPS18C, MPHOSPH9, HOXC5, SCML2, ASIC5, SETD9, MRPL51, FJX1, AGO3, ZNF92, ACVR1B, TANC2, FEZ2, EML4, SLC30A5, SLC1A3,
NCLN, OR2T35, GPR35, ZNF714, PRKAB1, DHX35, GDF7, PPFIA4, SLC35F1, TBC1D23, SNX12, HNMT, TRIM21, RFC1, OXR1, MOCS1, TNIP1, COPS8, GULP1, TLR3, CHD5, CCDC88A, GPATCH8, NMD3, PAF1,
CCDC80, RHOU, ATP10B, ACSM4, CCDC177, CASK, PRH1, KDM6A, PRRT3, YTHDF2, DCAF16, B3GNT5, GNE, IKBKG, ANK2, FDFT1, GAS1, SMR3B, YES1, RRP7A, SLC27A2, PGAP4, PRELID2, ZNF454, TMEM131L,
PIWIL2, RIPK3, G6PD, DLAT, PHLDB2, DDX28, TYW5, GAS2, PCCA, MYEF2, ERC2, SND1, SMKR1, ARHGEF7, CREB5, RHBDL3, CCHCR1, UNC45A, ENO4, NMNAT3, LMO3, STK31, ALDH8A1, ZNF735, ADAMTSL1,
IQCF5, GPR101, CSNK1A1, LMBR1, ZNF273, USP54, PISD, CC2D2A, TOR1AIP2, TMEM43, CRYGN, ARLN, NCR1, SLITRK2, VPS13A, ARHGAP28, LARP4, FRMD6, DENND2B, SIN3B, GON4L, ST18, SLC9A6, GINM1, MBD3,
QDPR, RANBP3, CLP1, EHMT1, CELF1, OPLAH, HOXC4, GYS2, PHYKPL, HOXA5, GNAT1, WWC3, OR8A1, OR8B2, ELP3, ACTL8, CCT3, KXD1, FRMD4B, PTPRM, MRPS15, EID2B, KANK1, COX4I1, ITM2B,
CST7, AOC1, MAP3K13, AVEN, CCDC186, CPLANE1, MBD5, STMND1, CHODL, GRHL2, SPRR2F, TRPM8, GTF2H1, TMEM170A, OR1L6, SYTL2, CZIB, DACT1, DCTN1, CPVL, PLEKHB2, SLC13A1, TNFSF10, NMS, UBE2U,
NUPR2, RFPL4A, WEE2, CDC14A, PCBP3, CALHM5, SLC35E3, SMR3A, OR8S1, GGCT, CEP192, SPDL1, NT5C, ZP3, OMG, CRLS1, FKBP15, GIMD1, MACF1, ABCF1, GLIS3, TAPBPL, BARHL2, EYS, PCF11,
PLET1, DPH5, GCNT2, KDM1A, PHF21B, MUSK, ICE2, AARSD1, C16orf89, RBM26, FAT4, TXNIP, TUBGCP5, TES, HERC2, PHACTR3, PHKG2, DGCR6L, MYO19, NCBP3
